Solanum abutiloides: curated Gene Ontology annotations
Source: UniProt-GOA
Evidence codes: NAS non-traceable author statement; TAS traceable author statement

ferredoxin metabolic process (biological process, GO:0006124)
- P83585 (Ferredoxin): involved in, TAS PMID:12620316

electron transfer activity (molecular function, GO:0009055)
- P83585: enables, TAS PMID:12620316

ferrous iron binding (molecular function, GO:0008198)
- P83585: enables, NAS PMID:12620316

chloroplast (cellular component, GO:0009507)
- P83585: located in, TAS PMID:12620316
